histone H4 deacetylation
Homo sapiens, miEAA, miRPathDB GO Biological process mature

microRNAs (4):
- hsa-miR-125a-5p
- hsa-miR-22-3p
- hsa-miR-29b-3p
- hsa-miR-9-3p
